regulation of extracellular matrix constituent secretion
Homo sapiens, Harmonizome dataset GO Biological Process Annotations 2025

Any process that modulates the rate, frequency, or extent of the controlled release of molecules that form the extracellular matrix, including carbohydrates and glycoproteins by a cell or a group of cells. (Gene Ontology, GO_0003330)

Link: http://amigo.geneontology.org/amigo/term/GO:0003330
Set type: biological process
Association: gene-biological process associations from curated gene annotations
Measurement: association by literature curation

Genes (8):
RGCC IER3IP1 NOTCH1 TNFRSF1A TNFRSF1B BMP2 RIC1 ADTRP
